PMC7933275-41419 2021 3517 MOESM1 ESM.docx-0-Up-regulated DUBs Day 1 Versus Day 0 P 0 05
Homo sapiens, Enrichr library Rummagene signatures

Study: PMC7933275
Set type: gene sets mined from supplementary tables of open-access papers
Resource: https://rummagene.com/

Labelled up (17):
ATXN3, USP49, USP37, USP22, USP27X, USP2, BAP1, USP53, USPL1, USP42, USP21, USP45, ATXN7L1, OTUB2, USP25, USP34, OTULIN
